Organism: Homo sapiens
Source: DGIdb

Targets (5):
- EHMT2 (euchromatic histone lysine methyltransferase 2): DTC
- MAPT (microtubule associated protein tau): DTC
- BCHE (butyrylcholinesterase): TTD
- ACHE (acetylcholinesterase (Yt blood group)): TTD, TdgClinicalTrial
- ALDH1A1 (aldehyde dehydrogenase 1 family member A1): DTC

Compound: PHENSERINE
